Glaucoma 1, Open Angle, H
Rattus norvegicus, Rat Genome Database disease ontology annotations

Identifier: DOID:9003598
Synonyms: GLC1H
Parent terms: is a primary open angle glaucoma
Evidence codes: ISO sequence orthology

Genes annotated directly (1):
- Efemp1 (EGF-like fibulin extracellular matrix protein 1): ISO from CTD; ISO from OMIM; ISO from ClinVar PMID:28492532
